POU3F1 (Homo sapiens): relations recorded in curated interaction databases

POU3F1 interacts with AIDA (BioGRID) [PMID 33961781]; BMI1 (IntAct) [PMID 34316702]; CCDC85A (BioGRID) [PMID 33961781]; DUSP3 (BioGRID) [PMID 33961781]; EFHD1 (BioGRID) [PMID 33961781]; EFR3A (BioGRID) [PMID 33961781]; FAAP100 (BioGRID) [PMID 33961781]; HMGA1 (BioGRID/HPRD) [PMID 7791781]; HMGB2 (HPRD) [PMID 7720710]; IFNA10 (IntAct) [PMID 33179750]; IFNA4 (IntAct) [PMID 33179750]; PAK1 (BioGRID) [PMID 33961781]; PDZD11 (BioGRID) [PMID 33961781]; POU3F4 (HPRD) [PMID 9105675]; S100A2 (BioGRID) [PMID 33961781]; SSU72 (BioGRID) [PMID 33961781]; TBC1D24 (BioGRID) [PMID 33961781]; TTC7B (BioGRID) [PMID 33961781].